# Ocular Motility Disorders

Organism: Homo sapiens
Source: Harmonizome dataset HuGE Navigator Gene-Phenotype Associations
Set type: phenotype
Association: gene-phenotype associations by automated GWAS curation
Measurement: genetic association by text-mining

Genes (9):
COMT DRD2 DRD3 ERBB4 GRM3 NRG1 NRG3 RTN4R SLC6A3
